Organism: Saccharomyces cerevisiae S288C
Source: Saccharomyces Genome Database phenotype annotations

Genes whose perturbation gives this phenotype (1):
- IRE1 (bifunctional endoribonuclease/protein kinase IRE1): null, classical genetics, 45% reduction in viability compared to a 30% reduction in wt cells treated with ER-stress inducer DT PMID:36757110

Phenotype: viability: decreased (1,4-dithiothreitol)
Parent terms: is a viability: decreased
